Organism: Homo sapiens
Source: Rat Genome Database disease ontology annotations
Evidence codes: HEP high-throughput expression pattern; IEP expression pattern; ISO sequence orthology

Genes annotated directly (33):
- COL6A2 (collagen type VI alpha 2 chain): severity, HEP PMID:28302172
- IL17A (interleukin 17A): treatment, ISO PMID:17198762
- FCER2 (Fc epsilon receptor II): severity, HEP PMID:28302172
- IL13 (interleukin 13): IEP PMID:20416219
- GALC (galactosylceramidase): IEP PMID:12225900; IEP PMID:27490360; IEP PMID:29301655; 2 more
- CLEC5A (C-type lectin domain containing 5A): severity, HEP PMID:28302172
- ADA (adenosine deaminase): IEP PMID:9255891
- IL23A (interleukin 23 subunit alpha): treatment, ISO PMID:17198762
- HTRA3 (HtrA serine peptidase 3): severity, HEP PMID:28302172
- INHBA (inhibin subunit beta A): severity, HEP PMID:28302172
- IL17C (interleukin 17C): ISO PMID:17198762
- FLT1 (fms related receptor tyrosine kinase 1): severity, HEP PMID:28302172
- CCL8 (C-C motif chemokine ligand 8): ISO PMID:16988274
- HDC (histidine decarboxylase): ISO PMID:17158962
- COL6A1 (collagen type VI alpha 1 chain): severity, HEP PMID:28302172
- CCL4 (C-C motif chemokine ligand 4): ISO PMID:16988274
- CCL5 (C-C motif chemokine ligand 5): ISO PMID:18717637
- ATP1B2 (ATPase Na+/K+ transporting subunit beta 2): severity, HEP PMID:28302172
- CCR5 (C-C motif chemokine receptor 5): ISO PMID:16988274
- TCL1A (TCL1 family AKT coactivator A): severity, HEP PMID:28302172
- PLD4 (phospholipase D family member 4): severity, HEP PMID:28302172
- MS4A1 (membrane spanning 4-domains A1): severity, HEP PMID:28302172
- SPIB (Spi-B transcription factor): severity, HEP PMID:28302172
- COL3A1 (collagen type III alpha 1 chain): severity, HEP PMID:28302172
- KLRF1 (killer cell lectin like receptor F1): severity, HEP PMID:28302172
- IL22RA2 (interleukin 22 receptor subunit alpha 2): severity, HEP PMID:28302172
- CRP (C-reactive protein): IEP PMID:21426633
- IL17F (interleukin 17F): treatment, ISO PMID:17198762
- DNASE1L3 (deoxyribonuclease 1L3): severity, HEP PMID:28302172
- TNF (tumor necrosis factor): IEP PMID:20416219
- TNFRSF13C (TNF receptor superfamily member 13C): severity, HEP PMID:28302172
- TCF7 (transcription factor 7): severity, HEP PMID:28302172
- IFNG (interferon gamma): ISO PMID:7935058

Disease: Mycoplasma pneumoniae pneumonia
A bacterial pneumonia that is caused by the bacterial species Mycoplasma pneumoniae. The symptoms include chest pain, chills, dry cough which is not bloody, excessive sweating, fever, headache and sore throat.
Identifier: DOID:13276
Synonyms: cold agglutinin positive pneumonia; mycoplasmal pneumonia; mycoplasma pneumonia; mycoplasma pneumonias; pneumonia due to Eaton's agent; pneumonia due to mycoplasma pneumoniae
Parent terms: is a bacterial pneumonia; is a Mycoplasma Infections
